# junctional sarcoplasmic reticulum membrane

Organism: Homo sapiens
Source: Harmonizome dataset GO Cellular Component Annotations 2025
Set type: cellular component
Association: gene-cellular component associations from curated gene annotations
Measurement: association by literature curation

The part of the sarcoplasmic reticulum membrane that contains calcium release channels, is devoted to calcium release and is juxtaposed to transverse tubule membrane. The junctional sarcoplasmic reticulum membrane consists of the junctional region of the terminal cisterna membrane. (Gene Ontology, GO_0014701)

Genes (10):
AKAP6, ASPH, CASQ2, JPH1, JPH2, JPH3, JPH4, RYR1, RYR2, TRDN

Link: http://amigo.geneontology.org/amigo/term/GO:0014701
